Gene set: Abnormal First Pharyngeal Arch Morphology MP:0006337
Species: Mus musculus
Database: Enrichr library MGI Mammalian Phenotype Level 4 2024
Set type: genes associated with a phenotype
Resource: http://www.informatics.jax.org/

Genes (26):
- Aldh1a2 (aldehyde dehydrogenase family 1, subfamily A2)
- Ccm2 (cerebral cavernous malformation 2)
- Disp1 (dispatched RND transporter family member 1)
- Dkk1 (dickkopf WNT signaling pathway inhibitor 1)
- Dlx5 (distal-less homeobox 5)
- Dlx6 (distal-less homeobox 6)
- Edn1 (endothelin 1)
- Ednra (endothelin receptor type A)
- Fbxl19 (F-box and leucine-rich repeat protein 19)
- Fgf16 (fibroblast growth factor 16)
- Gata3 (GATA binding protein 3)
- Hand2 (heart and neural crest derivatives expressed 2)
- Hhex (hematopoietically expressed homeobox)
- Itgb1 (integrin beta 1 (fibronectin receptor beta))
- Kcnh2 (potassium voltage-gated channel, subfamily H (eag-related), member 2)
- Med12 (mediator complex subunit 12)
- Mthfd1l (methylenetetrahydrofolate dehydrogenase (NADP+ dependent) 1-like)
- Ncstn (nicastrin)
- Nubp2 (nucleotide binding protein 2)
- Otx2 (orthodenticle homeobox 2)
- Pdpk1 (3-phosphoinositide dependent protein kinase 1)
- Ranbp1 (RAN binding protein 1)
- Rasa1 (RAS p21 protein activator 1)
- Satb2 (special AT-rich sequence binding protein 2)
- Smo (smoothened, frizzled class receptor)
- Ttn (titin)
